# intellectual developmental disorder with abnormal behavior, microcephaly, and short stature

Organism: Rattus norvegicus
Source: Rat Genome Database disease ontology annotations
Evidence codes: ISO sequence orthology

An autosomal recessive intellectual developmental disorder that is characterized by abnormal behavior, microcephaly, and short stature and that has material basis in homozygous mutation in the PUS7 gene on chromosome 7q22.

Genes annotated directly (1):
- Pus7 (pseudouridine synthase 7): ISO from OMIM; ISO from ClinVar PMID:25741868

Identifier: DOID:0081265
Synonyms: IDDABS; IDDBAS
Parent terms: is a autosomal recessive intellectual developmental disorder; is a microcephaly; is a Dwarfism
